Set: subthalamic nucleus (migrated)
Species: Mus musculus (genes given as human orthologs)
Database: Harmonizome dataset Allen Brain Atlas Adult Mouse Brain Tissue Gene Expression Profiles
Set type: tissue
Association: gene-tissue associations by differential expression of gene across tissues
Measurement: gene expression by in situ hybridization

High expression (242):
C6orf15 PCDHB3 RBBP9 JAG1 RABGAP1L MOV10L1 VASH2 VMO1 PITX2 DNAJC13 IGHMBP2 GCGR ABCA9 RASL12 YTHDF3 UGT1A4 GARRE1 GTPBP10 SHISA4 TMC2 ADAD2 ZNF316 SP1 SHD OR10V1
TOR1B CSRP1 C11orf52 SPATA31F1 TPGS1 UBE3D RNF151 MYL6B ARMCX3 ARV1 TSPAN2 ADAMTS5 HCRT SEMA3D MRRF DUOX1 PUF60 ICAM4 FAM151B PQBP1 GARIN1B RETREG1 CDH23 CAVIN3 AK1
CDC42EP2 TBXAS1 TFAP2E CFTR SMIM23 GABRP TIPRL BHLHA15 RRS1 COX7A2L DYNLT1 LENG1 C2CD3 BORA EZH2 AZI2 ISCA1 SEMA4D ABRA NRAP DCLK1 SPATS1 ABCF1 PCDH11X L3MBTL1
G3BP2 LSAMP HERC2 CD200R1 MOS PMCH BPGM ITGB6 PLEC ASPRV1 ITPRIPL1 PI15 COPG1 C1orf53 TENT5A CLDND2 NTNG2 TRHR TEPSIN SOX21 RALGDS ASF1A SQSTM1 EFCAB5 JARID2
SLC29A3 FNBP4 DPAGT1 TIMP2 CWC27 TOPBP1 MAGEA10 CWC25 ST6GALNAC1 ISL2 BACH2 VWDE PAFAH2 AREG ERCC4 PARP3 SPATS2L TNFRSF17 GNG2 HSDL1 RHEBL1 TDRD9 ARHGAP45 CNBD2 LDOC1
PDCD11 DUSP19 RNF24 OR5A1 SLC6A3 HYCC1 HTR2C C6orf120 ALDH1L1 RANBP17 SLC3A1 RNASE10 LAP3 NANOS1 ADRA2A TRNT1 DDX39B CEP41 SRFBP1 NARF CWC15 DCLRE1B ZNF618 SLC25A53 RIOK2
NTS LRRTM4 BPIFB3 BUD23 SLC25A38 TUBB2A CNFN SDHAF2 SMAD2 STAG1 KRAS THEM5 OR52I2 OPALIN IGF2 NTAN1 CCR5 CHAF1A DNAJA3 NUDT1 AZGP1 LYSET LUC7L GAREM2 COL24A1
DRC4 LMBR1 DDAH1 C3orf70 TNRC6A SRPK1 SPIRE2 ECHDC1 NTMT1 AGMAT WFDC5 PPA2 TACC3 XIRP2 KLHDC9 TMEM181 GMNN DDRGK1 PHF14 CHST3 PKD2 LHFPL4 MME CPXM2 OR1Q1
CCDC93 IGSF6 WDR86 CFAP184 ERGIC2 TMEM179 IAPP BMPER SLX4 ZFHX4 UGDH TMC3 CMC1 ITGB3BP ALG8 CCDC70 CD5 SPATA6 ATP12A RAB8A SET ABCA1 RNASE13 MAP1B CEND1
UCKL1 ASPA C1orf174 CBFB IL12B TMEM59L GAST PLEK EPPIN-WFDC6 HDAC11 SCOC CNOT10 ASPN LRAT PLPP2 AFP P2RX3

Low expression (289):
LY6G5C, UMODL1, ZNF667, B3GNT7, KCP, ING5, FOXN2, DRC11, SPOPL, RWDD3, SIT1, AMBP, ANKEF1, RNF7, ZDHHC21, MTPAP, ASPM, PTGER3, ZNF341, ZNHIT2, EBF1, GARIN5A, PRPSAP1, MXD1, MTRFR,
PEX11B, ZCCHC3, LRP2, IFNE, ABCG8, CCDC18, SGO1, RSPO2, SMURF2, ZNF473, SLCO6A1, GREB1L, NDUFAF8, MCM6, GIPR, OR1D2, MAP2K2, DNASE1L1, IL22RA1, TERF2, VPS36, CATSPER1, C12orf42, ING2, ARL11,
IL1RAPL2, CCDC27, GTSF1L, LAPTM4B, B3GALT1, GMPPB, SSMEM1, OTC, UBE2U, PCGF5, SERINC4, LIF, TRIM10, RNF41, RALGAPB, DNAAF6, CSPP1, MPP7, CD72, METAP1, RNF20, CLYBL, CEP20, CASP2, AOC3,
UBE2E1, PUS7L, C11orf86, QTRT1, CYP2C18, OSBPL1A, PCLAF, EXD1, CMTM2, DUSP4, DPP3, TMBIM4, PRKX, LAT2, ATG12, PLGRKT, DIPK1C, TBL1X, CTLA4, SMOC2, EXOC5, MRGPRX4, AGR3, PHF7, INTU,
EEF1AKMT2, GRPEL2, SUOX, SLC46A1, AP1AR, ARHGEF28, SOCS3, COL27A1, FTH1, IL1R2, KDM5C, PIGH, GALC, TAS2R38, CEBPE, GIPC2, BYSL, SLC35D1, TTC38, C8G, HSD17B14, ERICH3, TAF9B, TBC1D8B, GPAM,
SPPL2C, DHRS9, LEP, TBX21, TPPP2, B3GAT3, C4orf17, SLC38A12, HIPK3, C11orf96, GML, GRB14, RTN4IP1, MRPS24, PKD1L3, SERPINA7, ZNF277, TMEM74, TUBGCP4, SS18, INIP, NUP153, NET1, IZUMO1, PPP1R3D,
TMEM160, TMEM220, ZNF652, DHX32, DPPA2, COA4, NOTCH4, ATP10A, NT5C1A, FIBCD1, ETFB, CCNJ, TSPYL5, MMP28, DAO, HAL, PDAP1, RNF222, LTC4S, CFI, TRIO, PCYT1A, ELAPOR2, OR8D4, LOC102288414,
RAB7A, C12orf60, GDF10, NTRK3, GRIK4, COL4A6, NFYA, PHETA2, OR13J1, CFAP97, IGF2R, QTGAL, BIN3, CCNY, RBBP4, FPGT, AGXT2, KIF21B, CEP55, OR52J3, CCDC90B, COL5A3, CHST14, TAF11, RNF19B,
WDR12, NEB, OVGP1, CD207, ZDHHC16, XKR8, HSD3B1, TMC1, PKD2L2, ZBTB35, LPP, PTK7, TRMT61A, DENND3, CENPH, C1QTNF9B, CRISP1, FAM227A, RAPGEF6, NOTUM, CORO2B, NMNAT1, TRARG1, KCNU1, GNG10,
YPEL1, POLL, CHM, TMEM217, SKA1, PRADC1, XRRA1, NPVF, SETDB1, SMARCAD1, OVCH2, ZNF180, IFT46, MRPL40, FSIP1, IBSP, IPO11, ESS2, HEBP2, ANKRD34C, CENPU, COX4I2, ZFP82, FBXL17, MSRB3,
ZNF606, CLEC18B, SPSB2, DNTTIP2, PTRHD1, TM2D2, SNX31, COX18, BAZ1A, CCDC97, ITGA8, CLEC16A, CCL3L3, NMRK2, UGGT2, BMAL1, MNT, LMNB2, KIAA1549L, OLFM4, HOXC9, KRT82, CNOT8, SRSF9, RHOBTB2,
CYB5R4, PRPH2, FCER1A, PIERCE1, SLC12A1, SIM1, MARCHF3, KRT76, CLEC11A, HSPB6, TRAF3, ATP5MC1, MED10, MLF1
